epidermolytic palmoplantar keratoderma 1
Homo sapiens, Rat Genome Database disease ontology annotations

An epidermolytic palmoplantar keratoderma that has material basis in heterozygous mutation in the KRT9 gene on chromosome 17q12.2.

Identifier: DOID:0070552
Synonyms: epidermolytic palmoplantar keratoderma, Vorner type; Epidermolytic Palmoplantar Keratoderma, with Knuckle Pads; EPPK1; KRT9-RELATED DISORDER; palmoplantar keratoderma, Vorner type
Parent terms: is a autosomal dominant disease; is a epidermolytic palmoplantar keratoderma
Evidence codes: IAGP association of genotype and phenotype

Genes annotated directly (2):
- KRT1 (keratin 1): IAGP from ClinVar PMID:25741868
- KRT9 (keratin 9): IAGP from ClinVar; IAGP from OMIM; IAGP from ClinVar PMID:19548225; 4 more
